GO term: NADPH oxidase complex
Species: Aspergillus nidulans FGSC A4
Database: Gene Ontology annotations
Description: A enzyme complex of which the core is a heterodimer composed of a light (alpha) and heavy (beta) chain, and requires the cytosolic regulatory subunits at least NCF1/p47-phox, NCF2/p67-phox, NCF4/p40-phox and the small GTPase RAC1 or RAC2 for activity. Functions in superoxide generation by the NADPH-dependent reduction of O2.
Identifier: GO:0043020
Parent terms: is a plasma membrane protein complex; is a oxidoreductase complex
Aspect: cellular component
Evidence codes: IBA biological aspect of ancestor

Genes annotated directly (1):
- ANIA_05457 (protein noxA): part of, IBA
